Rogdi
Mus musculus, miEAA, miRTarBase mature

microRNAs (2):
- mmu-miR-17-5p
- mmu-miR-324-3p
